Organism: Homo sapiens
Source: DisGeNET, all sources
Class: Disease or Syndrome

Score 0.1 to 0.3 (1):
SERPINF2

Score below 0.1, mostly text-mined (33):
GAST, GALNS, PAGR1, FCN2, MYOM2, CAMP, CNR2, F8, CFH, HSPD1, IFNB1, IFNG, IL4, CXCL8, IL10, MBL2, MEFV, SERPINF1, RNF5, TAL1, TRBV20OR9-2, TLR2, MTA2, RAB9A, STUB1,
TNFSF13B, RPS6KA6, RAB23, TMEM8B, CFHR5, STING1, MIR21, ERICD

Disease: Streptococcal Infections
UMLS: C0038395
